# dGMP metabolic process

Organism: Canis lupus familiaris
Source: Gene Ontology annotations
Aspect: biological process
Evidence codes: IEA electronic annotation

The chemical reactions and pathways involving dGMP, deoxyguanosine monophosphate (2'-deoxyguanosine 5'-phosphate).

Genes annotated directly (2):
- LOC106559724 (cytosolic purine 5'-nucleotidase-like): involved in, IEA
- NT5C2 (5'-nucleotidase, cytosolic II): involved in, IEA

Further genes annotated to more specific terms (4):
- NT5C1A (5'-nucleotidase, cytosolic IA)
- XDH (xanthine dehydrogenase)
- NT5C (5', 3'-nucleotidase, cytosolic)
- URAD (ureidoimidazoline (2-oxo-4-hydroxy-4-carboxy-5-) decarboxylase)

Identifier: GO:0046054
Synonyms: dGMP metabolism
Parent terms: is a purine deoxyribonucleotide metabolic process; is a purine deoxyribonucleoside monophosphate metabolic process
Child terms with annotated genes: dGMP catabolic process (4)
